Breast_BernardPierrot_28genes_CellLines
Homo sapiens, GeneSigDB

Table 1a. Pearson's correlation between DNA copy number and gene expression for the genes of the minimal 8p region of amplification in cell lines

Tissue: Breast
Study organism: Human
Platform: affy_U133Plus2
Source paper: PMID 18757432, Table1a1

Genes (28):
ADAM18, ADAM2, ADAM32, ADAM9, ADGRA2, ADRB3, ASH2L, BAG4, BRF2, DDHD2, EIF4EBP1, ERLIN2, GOT1L1, HTRA4, IDO2, LETM2, LSM1, NSD3, PLEKHA2, PLPBP, PLPP5, RAB11FIP1, RP11-158D1.1, RPS20P22, STAR,
TACC1, TM2D2, ZNF703
